Phenotype: premature actin cortical patch internalization
Species: Schizosaccharomyces pombe
Database: PomBase single-locus phenotype annotations
Description: A cellular process phenotype observed in the vegetative growth phase of the life cycle in which actin cortical patch internalization begins earlier than normal. Actin cortical patch internalization is the process in which the patch moves from the cell surface to the inside of the cell.
Identifier: FYPO:0006091
Synonyms: advanced actin cortical patch internalization; premature actin cortical patch internalization during vegetative growth; premature actin patch internalization
Parent terms: is a abnormal actin cortical patch internalization

Genes whose perturbation gives this phenotype (1):
- cdc8 (tropomyosin): cdc8-27 (amino_acid_mutation, Not assayed or wild type, microscopy) PMID:20705471
